Top 500 down genes for SARS-CoV-2 infection in Rhesus macaques at Group 3 dose in Bronchoalveolar Lavage at 10 DPI from GSE156701
Homo sapiens, Enrichr library COVID-19 Related Gene Sets 2021

Study: GSE156701
Set type: gene sets from coronavirus studies: infection signatures, host interactors and screen hits
Resource: https://maayanlab.cloud/covid19/

Genes (422):
SPATA17, ESRRG, SCNN1D, NRG2, TPPP3, FAM25A, BDKRB2, BIRC7, ENO2, CHRNA9, LRRC43, TLL2, HAGHL, NEO1, NEK11, C4A, RGS22, CFAP210, MEGF10, SMIM5, RGS13, CD1B, ADAMTS13, DZANK1, TPRN,
ARHGAP42, RHOB, ADRB1, ZMAT1, PLXNB1, DRC12, SPAG16, DNAH2, PLEKHA6, OSBPL6, FAM81B, MORN5, FHAD1, TOMM7, FAM229B, MYLK, TMEM52, TNN, SPAG1, TOX3, SCAND1, NFIB, RASSF9, GSTA3, DNAH10,
SLC4A5, BTC, CMTM4, DRC8, GRAMD1C, SLC7A2, RIBC2, PLEKHG4B, SPATA6L, PPP1R36, AIG1, IRX3, CEACAM4, ARHGEF9, PPP1R9A, C1RL, ZNF749, SORBS2, CYP4X1, ZSWIM7, ALMS1, SNAPC4, CELF3, ERBB2, UPF3B,
ANKRD37, LRRC71, EFCAB11, PKIG, DNAJB13, MT1H, MT1F, TMC5, OFD1, USP51, SRGAP1, CHCHD5, CCDC154, B4GALNT3, DNAH3, IQCK, NAV2, DPP6, PSD3, MBOAT2, DYDC1, OVOL2, DNAH12, CETN2, PON3,
FAM177A1, TBX1, KIF1A, CC2D2A, TTLL3, ZBTB7C, SACK1H, TMPRSS11B, DLG2, HEG1, ALDH3B2, KRT40, MORN2, FMO2, FILIP1, HLX, ODF2L, AGT, TMEM40, SEC62, CAPN9, CFAP144, RP1, RSPH1, VAV2,
RBMS3, FBP1, CCDC170, CCDC13, IFT27, KIF9, MOK, RAMP1, QSOX2, LRRIQ1, RPAP3, SPEF2, DYDC2, CCDC122, PIM2, BAG6, IFT81, FAM184A, CIB1, COX19, SYNE2, CST6, SLC14A2, BAIAP2L1, EDNRA,
GCC2, LRRC23, CELSR1, AMY2B, NOXO1, IRX2, SPA17, CBR3, KIF3B, COL21A1, PROC, BMP3, RHOXF2B, AK7, WFDC3, SCGB2A1, TTLL10, GLOD4, ZCCHC14, GAS2L2, CRCT1, SCGB3A1, CD164L2, DNAL1, DNAH9,
NAT14, WDR90, DNAH7, TAGLN3, OXT, PDGFA, CCDC78, ARHGEF16, RSPH10B, ARHGEF38, PIWIL2, MCF2L, NEK10, ANK3, CDK15, NHSL3, CASZ1, ST14, TCEAL2, GLIS3, MACC1, LTBP1, MAGIX, CCDC39, CEACAM1,
GDF1, LMO7, IFT54, ENTREP1, ENPP4, ZBTB4, KIRREL3, TSPAN1, AGL, FAM161A, CTDP1, PNLDC1, ARHGAP39, GPRASP1, GPR82, KNDC1, MKX, MUC15, LCA5, LHB, NSUN7, TACC2, ZNF516, SYTL4, GP1BB,
ARL13B, SERPINI2, IL17RD, DRC11, PTPN13, GJB7, PCDH7, TRA2A, MNS1, CDKL4, MUC16, TTC23L, RBM11, TFF1, ITGB8, MSI1, CNFN, PBX1, CYP2A13, FXYD3, PALMD, UACA, NEK5, PWWP2B, CES1,
STOX1, ANKRD26, ECI1, DNLZ, ANKRD18A, MYH14, PAPPA2, TTLL9, MICAL3, NBEA, SORCS1, EFHB, HSD11B1L, ADGB, DNAH11, RASEF, SAPCD1, FGF12, ALOX12B, TNK2, SHANK3, PIR, SPNS3, LCA5L, FAM174B,
FOXC1, HOXB6, MORN1, EAF1, EPS8L1, EDN1, LAIR2, DCDC1, ACE2, RIIAD1, CCDC33, ZGLP1, AK9, IRX5, WDR93, RASSF6, WFIKKN1, STAP2, ZBBX, TXLNB, SEMA3D, PLEKHG2, CCDC148, DPRX, ENKUR,
FANK1, PTGDS, CRYBG3, USP2, DYNC2H1, PPP1R42, CLHC1, NEIL1, CIMAP1B, DYNLRB2, CCDC181, TTC36, LAMC2, MEIG1, ENKD1, MORN3, SLC5A10, CLEC4E, MT1E, AKAP9, METRN, CCDC34, DNAH6, MAB21L1, DRC9,
BEX5, MRPS21, KLC2, ZC2HC1A, IGF1R, MST1R, TPGS1, PACRG, SCGB1D4, IFT74, DTHD1, MC3R, FBP2, IGFALS, GCHFR, SPSB2, MACROD1, ELL3, KIF21A, RAB27B, CCDC125, HMGN5, RSPH4A, XPA, NPHP1,
MAP3K19, ANKRD66, CCDC146, PDZD4, CFAP99, TEX9, TREH, MIPOL1, OPRL1, NINL, INHBB, SACK1E, SLC6A16, KCTD15, ARL3, FAM227A, CLDN3, PDE6B, SLC51A, GNRH2, ABCA5, MAK, JAG2, CCL24, NME5,
CAPS2, EDAR, PIH1D2, MAPK10, PLAG1, CAMSAP3, DNAH1, CLIC6, CALML4, MAT1A, WDR86, TNXB, CACNA2D3, RAB17, CIB3, ZBED11, CEP290, IFT56, APBB2, IFI27L2, FAM227B, SPINK7, CAPS, AGR3, CTNNAL1,
DNAI1, HUNK, CSPP1, FBXO16, PTPRU, IGF2BP2, PPP4R4, MBLAC1, JAG1, USHBP1, CHST9, POLR2I, STMND1, S100A13, SPAG17, ZDHHC11, NWD1, IL5RA, FAM221A, TJP1, CA11, GOLGA6A
